# GOBP_SEGMENTATION

Organism: Homo sapiens
Source: MSigDB 2026.2.Hs, GO biological process

segmentation

Members (52):
BASP1, BMI1, CDX1, CDX2, COBL, CRB2, CRIPTO, DCANP1, DLL1, DVL2, FOXB1, FOXC1, FOXC2, FZD5, HES5, HOXD8, IRX1, IRX2, IRX3, LFNG, MESP1, MESP2, MTF2, NEUROG1, NKD1,
NKX3-1, NRP1, NRP2, OSR1, PLD6, PLXNA2, PPP2R3A, RIPPLY1, RIPPLY2, SEMA3C, SEMA3F, TAF10, TASOR, TBX18, TBX3, TBXT, TCAP, TDRD1, TDRD5, TDRD6, TDRD7, TDRKH, TIFAB, TIGD5, WNT5A,
WT1, ZIC3

Exact source: GO:0035282
